# intellectual disability and myopathy syndrome

Organism: Rattus norvegicus
Source: Alliance of Genome Resources disease annotations
Evidence codes: IEA electronic annotation

A syndrome characterized by global developmental delay with mildly impaired intellectual development, hypotonia, muscle weakness and fatigue, and abnormalities in brain white matter that has material basis in homozygous or compound heterozygous mutation in the ABCC9 gene on chromosome 12p12.

Associated genes (1):
- Abcc9 (ATP binding cassette subfamily C member 9): implicated via orthology, IEA based on ABCC9 (Hsa)

Identifier: DOID:0070600
Synonyms: ABCC9-related intellectual disability and myopathy; AIMS; IDMYS
Parent terms: is a intellectual disability; is a syndrome; is a Leukoencephalopathies; is a Muscle Hypotonia
